Organism: Homo sapiens
Source: Harmonizome dataset Reactome Pathways 2014
Set type: pathway

Genes (32):
AKT1, AKT2, AKT3, CD28, CD80, CD86, CDC42, FYN, GRAP2, GRB2, LCK, LYN, MAP3K14, MAP3K8, MAPKAP1, MLST8, MTOR, PAK1, PAK2, PAK3, PDPK1, PIK3CA, PIK3R1, PIK3R2, PIK3R3,
RAC1, RICTOR, SRC, THEM4, TRIB3, VAV1, YES1

Gene list: CD28 co-stimulation
Link: http://www.reactome.org/PathwayBrowser/#/R-HSA-389356
